ubiquitin-specific protease binding
Mus musculus, Gene Ontology annotations

Binding to a ubiquitin-specific protease.

Identifier: GO:1990381
Synonyms: deubiquitinase binding; deubiquitinating enzyme binding
Parent terms: is a protease binding
Aspect: molecular function
Evidence codes: IEA electronic annotation; IPI physical interaction; ISO sequence orthology

Genes annotated directly (4):
- Vcp (valosin containing protein): enables, IPI with UniProtKB:P54252 PMID:17000876; IEA; ISO
- Spata2 (spermatogenesis associated 2): enables, IEA; ISO PMID:27545878
- Tifab (TRAF-interacting protein with forkhead-associated domain, family member B): enables, IEA; ISO PMID:32101751
- Pten (phosphatase and tensin homolog): enables, ISO PMID:26280536

Genes annotated directly: enables, ISO (6):
Syvn1, Lcor, Hdac3, Nherf4, Sumo1, Rad23a

Genes annotated directly: enables, IEA; ISO (10):
- Amfr (autocrine motility factor receptor)
- Bag6 (BCL2-associated athanogene 6)
- Chmp3 (charged multivesicular body protein 3)
- Cltc (clathrin heavy chain)
- Derl1 (Der1-like domain family, member 1)
- Marchf6 (membrane associated ring-CH-type finger 6)
- Park7 (Parkinson disease (autosomal recessive, early onset) 7)
- Prkn (parkin RBR E3 ubiquitin protein ligase)
- Sart3 (squamous cell carcinoma antigen recognized by T cells 3)
- Selenos (selenoprotein S)
